Organism: Rattus norvegicus
Source: miEAA, GO Annotations indirect mature

microRNAs (4):
rno-miR-132-3p rno-miR-139-5p rno-miR-16-5p rno-miR-210-3p

microRNA set: response to methylmercury (GO:0051597)
